Phenotype: fat body/gonad primordium
Species: Drosophila melanogaster
Database: FlyBase phenotype annotations (phenotypic class, or the anatomical structure affected)
Description: Primordium which develops into the fat body and gonadal sheath. The cells that comprise it are specified from stage 10 (Jemc, 2010), though the first morphological sign of its development comes during stage 11, when the outer of the two layers of the trunk mesoderm thickens medially to become 2-3 cells thick. Segmentally arranged groups of cells split off from inner most layer of this thickening, becoming sandwiched between the somatic muscle primordium and the circular visceral muscle primordium. By stage 13, these segmental clusters have fused into continuous columns on either side of the embryo. These bands split into dorsal and ventral subdivisions. A sub-population of cells in the dorsal subdivision in parasegments 10-12 split off to form the gonadal sheath primordium during stage 14-15. The other cells then form the fat body primordium proper.
Identifier: FBbt:00005520
Synonyms: bipotential lateral mesoderm
Parent terms: is a developing embryonic structure; is a primordium; is a somatic trunk mesoderm derivative; part of late extended germ band embryo

Genes whose perturbation gives this phenotype (9):
- eya (eyes absent): eya<cli-IID> PMID:9449666; eya<cli-IIE> PMID:9056773
- opa (odd paired): opa<unspecified> PMID:9435287
- ftz (fushi tarazu): ftz<unspecified> PMID:9435287
- zfh1 (Zn finger homeodomain 1): zfh1<hs.PL> PMID:9435286; zfh1<unspecified> PMID:9435287; zfh1<75.26> PMID:9449666; 1 more
- abd-A (abdominal A): abd-A<MX1> PMID:9435287
- foi (fear-of-intimacy): foi<unspecified> PMID:9435287
- Six4 (Six4): Six4<289> PMID:16595131
- hh (hedgehog): hh<unspecified> PMID:9435287
- shg (shotgun): shg<g317> (male) PMID:12900457; shg<g317> PMID:12900457
